Organism: Macaca mulatta
Source: Gene Ontology annotations
Aspect: molecular function
Evidence codes: IBA biological aspect of ancestor; IEA electronic annotation; ISS sequence or structural similarity

Genes annotated directly (6):
- ADGRG1: enables, IEA; IBA; ISS
- F2R: enables, IEA; ISS
- F2RL1: enables, IBA; IEA; ISS
- FPR1: enables, IEA; ISS
- MRGPRX2 (MAS related GPR family member X2): enables, IBA; IEA; ISS
- OPRM1: enables, IEA; ISS

Genes annotated directly: enables, IEA (497):
A0A1D5Q289, A0A1D5Q4A5, A0A1D5QEI1, A0A1D5QVG6, A0A1D5RJZ6, A0A1I7Q488, A0A5F7Z9C8, A0A5F7ZG07, A0A5F7ZIE0, A0A5F7ZIF0, A0A5F7ZTW3, A0A5F7ZXW8, A0A5F8A3M1, A0A5F8A8T6, A0A5F8AEG2, A0A5F8AKY3, A0A5F8ALS8, ACKR1, ACKR2, ACKR3, ACKR4, ADCYAP1R1, ADGRA1, ADGRA2, ADGRA3,
ADORA1, ADORA2A, ADORA2B, ADORA3, ADRA1A, ADRA1B, ADRA1D, ADRA2A, ADRA2B, ADRA2C, ADRB1, ADRB2, ADRB3, AGTR1, AGTR2, APLNR, AVPR1A, AVPR1B, AVPR2, BDKRB1, BDKRB2, BRS3, CALCR, CALCRL, CCKAR,
CCKBR, CCR1, CCR10, CCR2, CCR3, CCR4, CCR5, CCR6, CCR7, CCR8, CCR9, CCRL2, CELSR1, CELSR2, CELSR3, CHRM2, CHRM3, CHRM4, CHRM5, CNR2, CRHR1, CRHR2, CX3CR1, CXCR1, CXCR2,
CXCR3, CXCR4, CXCR5, CXCR6, CYSLTR1, CYSLTR2, EDNRA, EDNRB, F6SJW8, F7FTR7, F7GI60, FFAR1, FPR2, FPR3, FSHR, GABBR1, GABBR2, GALR1, GALR2, GALR3, GCGR, GHRHR, GHSR, GIPR, GLP1R,
GLP2R, GNRHR, GNRHR2, GPBAR1, GPR132, GPR139, GPR142, GPR143, GPR153, GPR156, GPR158, GPR160, GPR162, GPR171, GPR173, GPR179, GPR21, GPR3, GPR31, GPR34, GPR37, GPR37L1, GPR52, GPR55, GPR6,
GPR68, GPR75, GPR82, GPR83, GPR84, GPR87, GPR88, GPRC5A, GPRC5B, GPRC5C, GPRC5D, GRM1, GRM2, GRM3, GRM4, GRM5, GRM6, GRM7, GRM8, GRPR, H9H2Q7, HCRTR2, HRH1, HRH2, HRH3,
HRH4, HTR1A, HTR1B, HTR1D, HTR1E, HTR1F, HTR2A, HTR2B, HTR2C, HTR4, HTR5A, HTR6, HTR7, KISS1R, LGR4, LGR5, LGR6, LHCGR, LOC100423708, LOC100424541, LOC100425229, LOC100425791, LOC100425929, LOC100426243, LOC100426495,
LOC100426844, LOC100427103, LOC100428218, LOC100429300, LOC100429367, LOC100429465, LOC100430416, LOC100430927, LOC106992372, LOC106992648, LOC106992789, LOC106993230, LOC106993236, LOC106993357, LOC106993363, LOC106993371, LOC106995331, LOC106995347, LOC106995615, LOC106995866, LOC106997573, LOC106997720, LOC106997833, LOC106999319, LOC107000885,
LOC114672145, LOC114672148, LOC114674081, LOC114674105, LOC114674167, LOC114675571, LOC114677618, LOC114679271, LOC693513, LOC693643, LOC693777, LOC693892, LOC694161, LOC694380, LOC694505, LOC694543, LOC695014, LOC695187, LOC695321, LOC696462, LOC696485, LOC696703, LOC697422, LOC697549, LOC697706,
LOC697921, LOC698499, LOC698781, LOC698909, LOC699060, LOC699289, LOC699564, LOC699905, LOC699926, LOC700277, LOC702145, LOC702712, LOC702940, LOC703304, LOC703727, LOC704388, LOC705325, LOC705521, LOC705681, LOC705993, LOC706213, LOC706331, LOC706439, LOC706443, LOC706668,
LOC706880, LOC707004, LOC707322, LOC707611, LOC707644, LOC708042, LOC708317, LOC708343, LOC708440, LOC708663, LOC708692, LOC709025, LOC709157, LOC709256, LOC709264, LOC709324, LOC709401, LOC709651, LOC710167, LOC710506, LOC712235, LOC712843, LOC713108, LOC713323, LOC713474,
LOC713982, LOC714875, LOC715023, LOC715199, LOC715342, LOC715627, LOC715628, LOC715653, LOC715976, LOC716444, LOC716482, LOC717274, LOC717598, LOC718423, LOC718437, LOC718452, LOC719071, LOC719179, LOC719279, LOC719896, LOC719903, LOC719922, LOC719948, LOC719964, LOC719970,
LOC720269, LOC721403, LOC721435, LOC721445, LOC721914, LOC722007, LOC723064, LPAR1, LPAR4, LPAR5, LPAR6, LTB4R, LTB4R2, MAS1, MC1R, MC3R, MC4R, MC5R, MCHR2, MLNR, NADSYN1, NCLN, NMBR, NMUR1, NMUR2,
NPFFR1, NPSR1, NPY1R, NPY4R, NPY5R, NTSR1, NTSR2, OPN1LW, OPN1MW, OPN1SW, OPN3, OPN4, OPN5, OPRD1, OPRK1, OPRL1, OR10A4, OR10A6, OR10A7, OR10G7, OR10G9, OR10P1, OR10Q1, OR12D2, OR12D3,
OR13A1, OR13C8, OR14J1, OR1F1, OR1I1, OR1M1, OR1Q1, OR1S1, OR2A1, OR2A2, OR2A25, OR2AG2, OR2AT4, OR2B3, OR2D3, OR2F1, OR2H2, OR2J3, OR2W1, OR2Y1, OR4A47, OR4D11, OR4D2, OR4D5, OR4D6,
OR4D9, OR4E2, OR4F15, OR4F6, OR4K1, OR4K13, OR4K17, OR4K2, OR4K5, OR4M1, OR4N2, OR4N4, OR4N5, OR4Q3, OR4S2, OR51A4, OR51B5, OR51E2, OR51G2, OR51M1, OR51S1, OR52I2, OR52M1, OR52N4, OR52W1,
OR5AN1, OR5AP2, OR5D14, OR5F1, OR5I1, OR5K1, OR5L1, OR5M9, OR5V1, OR6C4, OR6M1, OR6N1, OR6X1, OR7C1, OR7C2, OR7D4, OR7E24, OR8B4, OR8B8, OR8G5, OR8H3, OR8I2, OR8K1, OR9I1, OXGR1,
OXTR, P2RY1, P2RY12, P2RY13, P2RY14, P2RY2, P2RY4, P2RY6, PPAN, PTAFR, PTGDR, PTGDR2, PTGER1, PTGER2, PTGER3, PTGER4, PTGFR, PTGIR, PTH1R, PTH2R, RGR, RHO, RRH, RXFP1, RXFP2,
RXFP3, RXFP4, S1PR1, S1PR2, S1PR4, SCTR, SLC39A9, SMO, SSTR1, SSTR2, SSTR4, SSTR5, SUCNR1, TAAR1, TAAR2, TAAR3, TAAR4, TAAR5, TACR1, TACR2, TACR3, TAS2R1, TAS2R10, TAS2R13, TAS2R14,
TAS2R16, TAS2R3, TAS2R38, TAS2R39, TAS2R4, TAS2R40, TAS2R41, TAS2R42, TAS2R46, TAS2R5, TAS2R60, TAS2R7, TAS2R8, TAS2R9, TBXA2R, TMIGD3, TRHR, TSHR, UTS2R, VIPR1, VIPR2, XCR1

Genes annotated directly: enables, IEA; IBA (24):
- ADGRB2
- ADGRB3
- ADGRD1
- ADGRE1
- ADGRE2
- ADGRE5
- ADGRF3
- ADGRF4
- ADGRF5
- ADGRG5
- ADGRG6
- ADGRL1
- ADGRL2
- ADGRL3
- C5AR1
- CNR1
- DRD1
- GPR157
- GPR161
- GPR176
- GPR26
- P2RY10
- TAS1R2
- TAS1R3

Genes annotated directly: enables, IBA; IEA (85):
NPFFR2, GPR152, FFAR4, ADGRG2, MCHR1, CHRM1, SSTR3, GPR33, GPR35, CMKLR1, GPR50, S1PR3, HCAR1, GPR17, GPR61, GPR20, NPBWR1, GPR25, F2RL2, MRGPRD, ADGRG7, ADGRL4, DRD3, ACKR5, MRGPRX1,
FFAR2, MTNR1A, ADGRV1, GPR149, OXER1, GPR62, P2RY8, A0A5F8AGU4, GPR78, GPR18, GPR174, GPR150, S1PR5, LOC708732, GPRC6A, GPR45, C3AR1, GPR146, C5AR2, GPR183, LPAR3, GPR19, DRD4, ADGRF1, PROKR1,
GPR101, GPR141, GPR12, DRD2, QRFPR, CMKLR2, NPY2R, MRGPRX4, MRGPRX3, HCRTR1, ADGRG3, LPAR2, GPR65, TM2D1, GPR15, GPR4, DRD5, ADGRG4, MRGPRF, GPR85, GPR119, F7GAL1, PRLHR, GPR63, H9H3U7,
F2RL3, CASR, MRGPRG, ADGRB1, GPER1, PROKR2, GPR27, GPR22, GPR151, TAS1R1

Genes annotated directly: enables, IBA (5):
ADGRD2, TM2D2, TM2D3, TMEM116, TPRA1

Further genes annotated to more specific terms (14):
- AGTRAP
- GABRB1
- GRID1
- GRIK3
- HPGD (15-hydroxyprostaglandin dehydrogenase)
- INPP5K (inositol polyphosphate-5-phosphatase K)
- NLRP6 (NLR family pyrin domain containing 6)
- RAMP1
- RAMP2
- RAMP3
- RORB
- SPHK1 (sphingosine kinase 1)
- SPHK2 (sphingosine kinase 2)
- ZNF219 (zinc finger protein 219)

GO term: G protein-coupled receptor activity
Combining with an extracellular signal and transmitting the signal across the membrane by activating an associated G-protein; promotes the exchange of GDP for GTP on the alpha subunit of a heterotrimeric G-protein complex.
Identifier: GO:0004930
Synonyms: G protein coupled receptor activity; G protein linked receptor activity; G-protein coupled receptor activity; G-protein linked receptor activity; GPCR activity; ligand-dependent GPCR activity
Parent terms: is a transmembrane signaling receptor activity
Child terms with annotated genes: G protein-coupled adenosine receptor activity (7); growth hormone secretagogue receptor activity (1); pituitary adenylate cyclase-activating polypeptide receptor activity (3); G protein-coupled chemoattractant receptor activity (29); cannabinoid receptor activity (3); icosanoid receptor activity (14); luteinizing hormone receptor activity (1); G protein-coupled GABA receptor activity (3); gonadotropin-releasing hormone receptor activity (3); G protein-coupled opioid receptor activity (7); parathyroid hormone receptor activity (2); platelet activating factor receptor activity (1); thyroid-stimulating hormone receptor activity (1); thyrotropin-releasing hormone receptor activity (1); vasoactive intestinal polypeptide receptor activity (3); G protein-coupled photoreceptor activity (9); G protein-coupled amine receptor activity (39); melatonin receptor activity (3); G protein-coupled peptide receptor activity (111); secretin receptor activity (1); corticotrophin-releasing factor receptor activity (2); gastric inhibitory peptide receptor activity (1); growth hormone-releasing hormone receptor activity (2); melanin-concentrating hormone receptor activity (2); choriogonadotropin hormone receptor activity (1); prosaposin receptor activity (2); G protein-coupled olfactory receptor activity (5); G protein-coupled estrogen receptor activity (1); G protein-coupled bile acid receptor activity (2); G protein-coupled purinergic nucleotide receptor activity (13); bioactive lipid receptor activity (18); nicotinic acid receptor activity (1); G protein-coupled pyrimidinergic nucleotide receptor activity (3); G protein-coupled glutamate receptor activity (9); G protein-coupled neurotransmitter receptor activity (10); G protein-coupled receptor activity involved in regulation of postsynaptic membrane potential (3); mast cell secretagogue receptor activity (1)
